intracellular non-membrane-bounded organelle
Homo sapiens, Harmonizome dataset LOCATE Curated Protein Localization Annotations

Organized structure of distinctive morphology and function, not bounded by a lipid bilayer membrane and occurring within the cell. Includes ribosomes, the cytoskeleton and chromosomes. (Gene Ontology, GO_0043232)

Link: http://locate.imb.uq.edu.au/searchpages/HumanGO:0043232.shtml
Set type: cellular component
Association: protein-cellular component associations from low-throughput or high-throughput protein localization assays
Measurement: association by data aggregation

Genes (921):
AAK1, AARS1, AATF, ABLIM1, ABRA, ABT1, ACTB, ACTL7B, ACTL9, ACTN1, ACTR10, ACTR3B, ACTR6, ACTRT2, ADAR, ADARB1, ADARB2, AGFG1, AHCTF1, AIF1L, AJUBA, AKAP11, AKAP12, AKAP9, ALMS1,
ALYREF, ANG, ANK1, ANKRD1, ANLN, ANP32E, ANXA2, APBB1IP, APEX1, API5, APOLD1, APTX, ARC, ARHGAP24, ARHGAP8, ARHGEF2, ARID4B, ARL2BP, ARL4A, ARL5A, ARL6IP4, ARL8B, ARPC1A, ARPC1B, ARPC2,
ARPC3, ARPC4, ARPC5, ASPM, ATM, ATP5F1B, ATP5IF1, ATR, ATRX, ATXN7, AURKA, AURKB, AURKC, BANF1, BAZ1B, BAZ2A, BBS4, BCAS2, BFSP1, BFSP2, BGLAP, BICD2, BIRC5, BLM, BMS1,
BNC1, BOP1, BRCA1, BRIX1, BUB3, BUD23, BYSL, BZW2, C19orf47, C19orf53, C1orf35, C1QBP, CA9, CABP1, CAMK2A, CAMK2B, CAPZA2, CAPZA3, CAPZB, CBFA2T2, CBFA2T3, CBX3, CBX5, CCDC59, CCDC6,
CCDC86, CCDC88A, CCIN, CCNA1, CCNA2, CCNB1, CCNB2, CCNE1, CCT2, CCT3, CCT4, CCT5, CD68, CD99L2, CDC14A, CDC14B, CDC16, CDC20, CDC25B, CDC42EP3, CDC42SE1, CDC73, CDCA8, CDH23, CDK1,
CDK13, CDK2, CDK3, CDK5RAP2, CDK7, CDK9, CDKN2A, CDKN2AIP, CEBPZ, CENPB, CENPE, CENPF, CENPH, CEP131, CEP152, CEP192, CEP250, CEP350, CEP57, CEP70, CERKL, CETN1, CETN2, CETN3, CHD3,
CHD4, CHEK2, CKAP5, CLASP1, CLIP1, CMSS1, CNGB1, CNTRL, COL6A6, CPAP, CRMP1, CRYBG1, CSNK1A1, CSNK1A1L, CSNK1D, CSNK1E, CSNK2A2, CSNK2B, CSRP1, CSRP3, CSTF1, CTAG1B, CTAG2, CTNNBL1, CTTN,
CTTNBP2NL, CTU2, DBN1, DCAF13, DCTN1, DCTN3, DDB1, DDX1, DDX11, DDX17, DDX18, DDX21, DDX23, DDX24, DDX27, DDX31, DDX39A, DDX39B, DDX3X, DDX46, DDX47, DDX51, DDX52, DDX54, DDX55,
DDX56, DEDD, DGCR8, DGKA, DHX15, DHX33, DHX37, DHX8, DHX9, DIMT1, DIS3, DISC1, DLGAP5, DNAJA1, DNAJA2, DNM1, DNM2, DNMT1, DNTTIP2, DROSHA, DSG2, DSP, DUSP11, DYNC1H1, DYNC1I2,
DYNC1LI1, E2F4, ECH1, EEF1A1, EEF1A2, EEF1G, EEF2, EFTUD2, EIF2AK2, EIF2S1, EIF2S2, EIF2S3, EIF3L, EIF4A1, EIF4A3, EIF5A, EIF5A2, EIF5B, EIF6, ELAVL1, ELOA, EMG1, ENAH, ENKD1, EP400,
EPB41, EPB41L1, ERCC2, ERGIC1, ERH, ESF1, ESPL1, EWSR1, EXOSC1, EXOSC10, EXOSC2, EXOSC3, EXOSC4, EXOSC7, EXOSC8, EXOSC9, FAM186B, FAM32A, FARP2, FCF1, FEN1, FGD4, FGF18, FHDC1, FHL2,
FILIP1, FLII, FLNA, FRG1, FRMD5, FRMPD2, FSD1, FTSJ1, FTSJ3, FUS, FXR1, FXR2, FYTTD1, GABARAP, GAPDH, GAR1, GAS2L1, GCN1, GDI2, GEMIN4, GET3, GIMAP5, GNAS, GNL3, GOLM2,
GOT2, GPATCH4, GPHN, GRSF1, GRWD1, GTF2F1, GTF2F2, GTF2H2, GTF2I, GTPBP4, H1-10, H1-3, H1-4, H2AB2, H2AC14, H2BC15, H2BC17, HABP4, HAUS1, HDAC1, HDAC2, HDLBP, HEATR1, HIF1A, HLTF,
HMGB2, HMGN1, HMMR, HNRNPA0, HNRNPA1, HNRNPA2B1, HNRNPAB, HNRNPC, HNRNPF, HNRNPH1, HNRNPH3, HNRNPK, HNRNPL, HNRNPLL, HNRNPM, HNRNPR, HP1BP3, HSP90AB1, HSPA1A, HSPA2, HSPA8, HSPA9, HSPD1, ID1, IFIT1,
IGF2BP2, IGSF1, ILF2, ILF3, IMP3, IMP4, INCENP, INTS7, IPO5, IQCK, KALRN, KAT2B, KATNA1, KATNB1, KATNBL1, KCNJ14, KDM2A, KDM3B, KEAP1, KHDRBS1, KIF11, KIF15, KIF17, KIF18A, KIF20B,
KIF23, KIF24, KIF2C, KIN, KLHL17, KLHL18, KLHL20, KLHL41, KLHL7, KPNA3, KPNA4, KRI1, KRT18, KRT72, KRT8, KRTAP4-1, KRTAP4-5, KRTAP5-4, LARP1, LATS1, LIMA1, LIMCH1, LMNA, LMNB1, LMOD3,
LOC81691, LTB4R, LTB4R2, LUC7L2, LY6G5B, LYAR, LYST, MACROH2A1, MAD1L1, MAK16, MANF, MAP2, MAP3K11, MAP4, MAP4K4, MAP6, MAPRE2, MAPRE3, MAPT, MARK2, MARK4, MAST1, MCM10, MCM2, MCM3,
MCM4, MCM5, MCM6, MCM7, MCRS1, MDFIC, MDH2, MDK, MDM2, MDM4, MDN1, MED21, MEX3B, MICAL3, MICU2, MKI67, MKLN1, MLKL, MORF4L1, MPHOSPH10, MRM2, MROH8, MRPL12, MRPL3, MRTO4,
MTM1, MTREX, MTSS1, MYB, MYBBP1A, MYH9, MYL6, MYLIP, MYOF, MYPN, NAT10, NCAPD3, NCAPH, NCK2, NDE1, NDEL1, NEBL, NGDN, NHP2, NIN, NIP7, NIPBL, NKRF, NLE1, NOB1,
NOL12, NOL4, NOL6, NOL7, NOL8, NOL9, NOLC1, NONO, NOP10, NOP14, NOP2, NOP53, NOP56, NOP58, NOP9, NOS3, NOSIP, NPHS2, NPM1, NRAP, NSA2, NSD2, NSDHL, NSMCE1, NSMCE3,
NSUN2, NTMT1, NUCLEOLIN, NUDT16L1, NUDT21, NUDT6, NUMA1, NUP85, NUSAP1, NVL, OAS2, OASL, OGFOD2, OLA1, OSTF1, P2RY11, P3H4, PA2G4, PAFAH1B1, PAK1IP1, PARG, PARN, PARP1, PARP3, PCBP1,
PCBP2, PCGF5, PCM1, PCNA, PCNT, PDCD11, PDCD6, PDE4D, PDE4DIP, PDLIM2, PDLIM5, PDLIM7, PDS5A, PDZD4, PDZRN4, PELO, PELP1, PES1, PHB1, PHF6, PHLDA1, PINX1, PLCD4, PLEC, PLEKHN1,
PLK1, PLK2, PLK3, PLK4, PLRG1, PMF1, PMF1-BGLAP, PML, PNKP, PNMA1, PNMA2, PNMA3, PNMA8A, PNN, PNO1, PNPLA10P, PNPLA8, POLDIP3, POLR1A, POLR1C, POLR1D, POLR1F, POLR2E, POLR2F, POLR2H,
POP1, POP4, POP5, POP7, PPAN, PPIB, PPIF, PPIH, PPP1CA, PPP1CB, PPP1CC, PPP1R9A, PPP2R2C, PPP4C, PPP4R1, PPP4R2, PQBP1, PRC1, PRDX1, PRKAR2B, PRKDC, PRKRIP1, PROCR, PRPF19, PRPF3,
PRPF4, PRPF8, PSEN1, PSMA7, PSMC3IP, PSME2, PSPC1, PSTPIP2, PTBP1, PTHLH, PTK2B, PTP4A1, PTPN14, PUM3, PWP1, PWP2, RABGAP1, RAD17, RAD50, RAD54L2, RAE1, RANBP1, RAPGEF3, RASL10A, RAVER1,
RBBP4, RBBP7, RBM19, RBM27, RBM28, RBM3, RBM34, RBM39, RBM4, RBMX, RBPJ, RBX1, RCHY1, RCL1, RDX, RECQL, REXO4, RFC1, RFC2, RFC3, RFC5, RGS6, RHOF, RIF1, RIOX2,
RNF19A, RNF20, RO60, ROR1, ROR2, RP1, RPA3, RPF1, RPF2, RPGR, RPL10, RPL11, RPL12, RPL13, RPL14, RPL15, RPL17, RPL18, RPL22, RPL26, RPL27A, RPL28, RPL3, RPL31, RPL34,
RPL36, RPL4, RPL6, RPL7, RPL9, RPLP0, RPLP2, RPP14, RPP21, RPP25, RPP38, RPP40, RPS14, RPS18, RPS19BP1, RPS23, RPS24, RPS27, RPS3A, RPS4X, RPS6, RPSA, RRN3, RRP1, RRP12,
RRP15, RRP1B, RRP7A, RRP8, RRP9, RRS1, RSL1D1, RSL24D1, RTRAF, RUVBL1, RUVBL2, S100A13, S100A16, SAC3D1, SAP18, SART3, SBDS, SDAD1, SDCCAG8, SENP3, SEPTIN11, SEPTIN2, SEPTIN3, SEPTIN4, SEPTIN7,
SEPTIN8, SERF2, SERPINH1, SF3A3, SF3B2, SFPQ, SGCZ, SH3KBP1, SHANK2, SHFL, SINHCAF, SIPA1, SKIC2, SKP1, SLC29A2, SLTM, SLX9P1, SMARCA4, SMARCA5, SMC1A, SMC3, SMC4, SMC5, SMG6, SMN1,
SNRNP200, SNRNP35, SNRNP70, SNRPC, SNRPD3, SNTG1, SNU13, SNW1, SORBS1, SP110, SPAG5, SPAG6, SPAST, SPATA7, SPATC1, SPATS2L, SPEF1, SPIRE1, SPOUT1, SPTBN5, SRP14, SRP19, SRP68, SRP72, SRPK1,
SRSF1, SRSF5, SRSF6, SRSF9, SSH1, SSH2, SSRP1, STRBP, STXBP1, SUB1, SUPT16H, SURF6, SVIL, SYNCRIP, SYNE1, SYNE2, SYNE3, SYNPO, SYNPO2, TACC1, TACC2, TACC3, TAF1, TAF15, TAF1A,
TASP1, TBCA, TBL3, TCEA1, TCERG1, TCIRG1, TCOF1, TEKT1, TEKT5, TEN1, TENT4B, TERT, TEX35, TGFB1I1, THAP2, THAP6, TMA16, TNNI1, TOE1, TOP1, TOP2A, TOP2B, TOP3A, TOPBP1, TP53,
TPM2, TPM4, TPPP, TPR, TPT1, TPX2, TRADD, TRIM56, TRIOBP, TRMT1L, TSEN2, TSPYL1, TSPYL2, TSR1, TTC8, TUB, TUBA8, TUBB1, TUBB4B, TUBD1, TUBE1, TUBG1, TUBGCP2, TUBGCP4, TUBGCP5,
TUBGCP6, TUFM, TULP1, TYMS, U2AF2, UBE2I, UBN1, UBTF, UNG, UPF3B, URB1, URB2, USP49, UTP11, UTP15, UTP25, UTP3, UTP4, UTP6, VAPA, VASP, VCL, VCX3A, VDAC1, VDAC2,
VILL, VIM, VRK1, WAPL, WDCP, WDR1, WDR12, WDR18, WDR3, WDR36, WDR44, WDR46, WDR5, WDR55, WDR74, WDR89, WIPF1, WIPF2, WRN, XPO1, XRCC1, XRCC5, XRCC6, XRN2, YPEL1,
YPEL2, YWHAE, ZBTB7A, ZCCHC17, ZCRB1, ZFR, ZMAT2, ZMAT3, ZMYM2, ZNF106, ZNF207, ZNF274, ZNF326, ZNF346, ZNF43, ZNF506, ZNF622, ZNF706, ZPR1, ZSCAN21, ZYX
